# inositol-1,3,4,6-tetrakisphosphate 5-kinase activity

Organism: Bos taurus
Source: Gene Ontology annotations
Aspect: molecular function
Evidence codes: IEA electronic annotation

Catalysis of the reaction: 1D-myo-inositol 1,3,4,6-tetrakisphosphate + ATP = 1D-myo-inositol 1,3,4,5,6-pentakisphosphate + ADP + H+.

Genes annotated directly (1):
- IPMK (inositol polyphosphate multikinase): enables, IEA

Identifier: GO:0047326
Synonyms: inositol 1,3,4,6-tetrakisphosphate 5-kinase activity
Parent terms: is a inositol tetrakisphosphate kinase activity
